filopodium (GO:0030175)
Rattus norvegicus, miEAA, GO Annotations indirect mature

microRNAs (6):
- rno-miR-29b-3p
- rno-miR-146a-5p
- rno-miR-378a-5p
- rno-miR-93-5p
- rno-miR-124-3p
- rno-miR-128-3p
